polster
Danio rerio, FishEnrichr library Phenotype GeneRIF Predicted zscore

Set type: genes predicted for the term from their co-expression with genes already linked to it

Genes (116):
- ezh2 (enhancer of zeste 2 polycomb repressive complex 2 subunit)
- vgll4l (vestigial like 4 like)
- her1 (hairy-related 1)
- prps1a (phosphoribosyl pyrophosphate synthetase 1A)
- asb11 (ankyrin repeat and SOCS box containing 11)
- alcamb (activated leukocyte cell adhesion molecule b)
- hdac1 (histone deacetylase 1)
- ncaph (non-SMC condensin I complex, subunit H)
- pou5f3 (POU domain, class 5, transcription factor 3)
- chd7 (chromodomain helicase DNA binding protein 7)
- etv5b (ETS variant transcription factor 5b)
- vox (ventral homeobox)
- id1 (inhibitor of DNA binding 1, HLH protein)
- ssrp1a (structure specific recognition protein 1a)
- lft2 (lefty2)
- itga5 (integrin subunit alpha 5)
- chrd (chordin)
- bms1 (BMS1 ribosome biogenesis factor)
- sox11b (SRY-box transcription factor 11b)
- eve1 (even-skipped-like1)
- cxcr4a (C-X-C motif chemokine receptor 4a)
- her11 (hairy-related 11)
- slc43a1a (solute carrier family 43 member 1a)
- elavl1a (ELAV like RNA binding protein 1a)
- etv4 (ETS variant transcription factor 4)
- hspb1 (heat shock protein family B (small) member 1)
- sp1 (sp1 transcription factor)
- ryk (receptor like tyrosine kinase)
- ccnd1 (cyclin D1)
- tbxta (T-box transcription factor Ta)
- nipblb (NIPBL cohesin loading factor b)
- sae1 (SUMO1 activating enzyme subunit 1)
- sall4 (spalt-like transcription factor 4)
- cdc25b (cell division cycle 25B)
- rac1a (Rac family small GTPase 1a)
- arf5 (ADP-ribosylation factor 5)
- nop10 (NOP10 ribonucleoprotein homolog (yeast))
- sox3 (SRY-box transcription factor 3)
- aplnrb (apelin receptor b)
- cers2b (ceramide synthase 2b)
- foxa3 (forkhead box A3)
- pnn (pinin, desmosome associated protein)
- bmp2b (bone morphogenetic protein 2b)
- cdx4 (caudal type homeobox 4)
- hcfc1a (host cell factor C1a)
- brd2a (bromodomain containing 2a)
- tcf3a (transcription factor 3a)
- snu13b (SNU13 homolog, small nuclear ribonucleoprotein b (U4/U6.U5))
- ddx39ab (DExD-box helicase 39Ab)
- grhl3 (grainyhead like transcription factor 3)
- wnt11 (wingless-type MMTV integration site family, member 11)
- cyp2aa9 (cytochrome P450, family 2, subfamily AA, polypeptide 9)
- rarab (retinoic acid receptor, alpha b)
- lft1 (lefty1)
- gata6 (GATA binding protein 6)
- gspt1l (G1 to S phase transition 1, like)
- racgap1 (Rac GTPase activating protein 1)
- mych (myelocytomatosis oncogene homolog)
- ddx27 (DEAD-box helicase 27)
- sfrp1a (secreted frizzled-related protein 1a)
- fgf3 (fibroblast growth factor 3)
- metap2b (methionyl aminopeptidase 2b)
- stm (starmaker)
- snw1 (SNW domain containing 1)
- has2 (hyaluronan synthase 2)
- apela (apelin receptor early endogenous ligand)
- gdf3 (growth differentiation factor 3)
- tbx16 (T-box transcription factor 16)
- kri1 (KRI1 homolog)
- esco2 (establishment of sister chromatid cohesion N-acetyltransferase 2)
- cdc6 (cell division cycle 6 homolog (S. cerevisiae))
- med27 (mediator complex subunit 27)
- uhrf1 (ubiquitin-like with PHD and ring finger domains 1)
- noto (notochord homeobox)
- dkc1 (dyskerin pseudouridine synthase 1)
- fgfr1a (fibroblast growth factor receptor 1a)
- selenoh (selenoprotein H)
- cdt1 (chromatin licensing and DNA replication factor 1)
- nog1 (noggin 1)
- ruvbl2 (RuvB-like AAA ATPase 2)
- cyp26a1 (cytochrome P450 family 26 subfamily A member 1)
- vrtn (vertebrae development associated)
- dhx16 (DEAH-box helicase 16)
- tdgf1 (teratocarcinoma-derived growth factor 1)
- arf1 (ARF GTPase 1)
- smo (smoothened, frizzled class receptor)
- bmp7a (bone morphogenetic protein 7a)
- mapk14a (mitogen-activated protein kinase 14a)
- dvl2 (dishevelled segment polarity protein 2)
- gar1 (GAR1 ribonucleoprotein)
- gsc (goosecoid)
- foxi1 (forkhead box i1)
- elovl7b (ELOVL fatty acid elongase 7b)
- ctcf (CCCTC-binding factor (zinc finger protein))
- fzd7b (frizzled class receptor 7b)
- nucleolin (nucleolin multifunctional protein)
- gpc4 (glypican 4)
- rbmx (RNA binding motif protein X-linked)
- ftr82 (finTRIM family, member 82)
- ror2 (receptor tyrosine kinase-like orphan receptor 2)
- fbl (fibrillarin rRNA 2'-O-methyltransferase)
- tp53 (tumor protein p53)
- her7 (hairy and enhancer of split related-7)
- ttk (ttk protein kinase)
- akap12b (A-kinase anchoring protein 12b)
- snai1a (snail family zinc finger 1a)
- vangl2 (VANGL planar cell polarity protein 2)
- hes3 (hes family bHLH transcription factor 3)
- lamb1a (laminin subunit beta 1a)
- irx7 (iroquois homeobox 7)
- smad5 (SMAD family member 5)
- cnot8 (CCR4-NOT transcription complex, subunit 8)
- her5 (hairy-related 5)
- dtl (denticleless E3 ubiquitin protein ligase adapter)
- wnt5b (wingless-type MMTV integration site family, member 5b)
- smarca4a (SWI/SNF related BAF chromatin remodeling complex subunit ATPase 4a)
